GO term: recycling endosome
Species: Saccharomyces cerevisiae S288C
Database: Gene Ontology annotations
Description: An organelle consisting of a network of tubules that functions in targeting molecules, such as receptors transporters and lipids, to the plasma membrane.
Identifier: GO:0055037
Synonyms: endosomal recycling compartment
Parent terms: is a endosome
Aspect: cellular component
Evidence codes: IBA biological aspect of ancestor

Genes annotated directly (2):
- YPT32 (Rab family GTPase YPT32): is active in, IBA
- YPT31 (Rab family GTPase YPT31): is active in, IBA
